positive regulation of mitotic metaphase/anaphase transition
Aspergillus nidulans FGSC A4, Gene Ontology annotations

Any process that activates or increases the frequency, rate or extent of the cell cycle process in which a cell progresses from metaphase to anaphase during mitosis, triggered by the activation of the anaphase promoting complex by Cdc20/Sleepy homolog which results in the degradation of Securin.

Identifier: GO:0045842
Synonyms: up regulation of mitotic metaphase/anaphase transition; up-regulation of mitotic metaphase/anaphase transition; upregulation of mitotic metaphase/anaphase transition
Parent terms: is a regulation of mitotic metaphase/anaphase transition; is a positive regulation of mitotic nuclear division; is a positive regulation of mitotic sister chromatid separation; is a positive regulation of mitotic cell cycle phase transition; is a positive regulation of metaphase/anaphase transition of cell cycle
Regulates: positively regulates metaphase/anaphase transition of mitotic cell cycle
Child terms with annotated genes: negative regulation of mitotic spindle assembly checkpoint signaling (1)
Aspect: biological process
Evidence codes: IBA biological aspect of ancestor; IEA electronic annotation

Genes annotated directly (2):
- ANIA_10088 (putative protein phosphatase PP1 regulatory subunit Sds22): involved in, IEA
- ANIA_05495 (putative ubiquitin conjugating enzyme (UbcK)): involved in, IEA

Genes annotated directly: involved in, IBA (4):
ANIA_04735, ANIA_08002, ANIA_08013, ANIA_10394
